Gene set: troglitazoneinduced
Species: Homo sapiens
Database: Harmonizome dataset GeneRIF Biological Term Annotations
Set type: biological term
Association: gene-biological term associations from literature-supported statements describing functions of genes
Measurement: association by literature curation

Genes (7):
- TNFSF10 (TNF superfamily member 10)
- PRODH (proline dehydrogenase 1)
- NFKB1 (nuclear factor kappa B subunit 1)
- GSK3B (glycogen synthase kinase 3 beta)
- PPARG (peroxisome proliferator activated receptor gamma)
- CASP8 (caspase 8)
- CASP3 (caspase 3)
